Organism: Homo sapiens
Source: DSigDB
Evidence: ChEMBL activity

Targets (2):
- CHRM2 (cholinergic receptor muscarinic 2)
- CHRM3 (cholinergic receptor muscarinic 3)

Compound: Zamifenacin
